GO term: regulation of actomyosin structure organization
Species: Xenopus tropicalis
Database: Gene Ontology annotations
Description: Any process that modulates the frequency, rate or extent of the assembly, arrangement of constituent parts, or disassembly of cytoskeletal structures containing both actin and myosin or paramyosin.
Identifier: GO:0110020
Parent terms: is a regulation of actin cytoskeleton organization
Regulates: regulates actomyosin structure organization
Child terms with annotated genes: regulation of stress fiber assembly (13); regulation of sarcomere organization (2); regulation of cytokinesis, actomyosin contractile ring assembly (1)
Aspect: biological process
Evidence codes: IEA electronic annotation

Genes annotated directly (1):
- itgb1 (integrin subunit beta 1): acts upstream of or within, IEA

Further genes annotated to more specific terms (16):
- arhgap28 (Rho GTPase activating protein 28)
- arhgef10 (Rho guanine nucleotide exchange factor 10)
- arhgef10l (Rho guanine nucleotide exchange factor 10 like)
- asap3 (ArfGAP with SH3 domain, ankyrin repeat and PH domain 3)
- ect2 (epithelial cell transforming 2)
- fhod1 (formin homology 2 domain containing 1)
- fhod3 (formin-like 3)
- limch1 (LIM and calponin homology domains 1)
- limk1 (LIM domain kinase 1)
- LOC101730247 (dual specificity testis-specific protein kinase 1)
- obscn (obscurin, cytoskeletal calmodulin and titin-interacting RhoGEF)
- ppm1e (protein phosphatase, Mg2+/Mn2+ dependent 1E)
- ppm1f (protein phosphatase, Mg2+/Mn2+ dependent 1F)
- rhpn1 (rhophilin, Rho GTPase binding protein 1)
- rhpn2 (rhophilin, Rho GTPase binding protein 2)
- ttn (titin)
